microRNA set: USP53
Species: Homo sapiens
Database: miEAA, NPInter mature

microRNAs (48):
- hsa-miR-18a-3p
- hsa-miR-520b-3p
- hsa-miR-520e-3p
- hsa-miR-302a-3p
- hsa-miR-552-3p
- hsa-miR-30d-3p
- hsa-miR-520d-3p
- hsa-miR-30a-3p
- hsa-miR-181c-3p
- hsa-miR-18b-3p
- hsa-miR-34a-3p
- hsa-miR-1976
- hsa-miR-3143
- hsa-miR-30e-3p
- hsa-miR-561-3p
- hsa-miR-33a-3p
- hsa-miR-30c-1-3p
- hsa-miR-181d-5p
- hsa-miR-23b-3p
- hsa-miR-183-3p
- hsa-miR-222-3p
- hsa-miR-543
- hsa-miR-328-3p
- hsa-miR-323a-3p
- hsa-miR-520c-3p
- hsa-miR-1253
- hsa-miR-129-2-3p
- hsa-miR-329-3p
- hsa-miR-3115
- hsa-miR-3163
- hsa-miR-23a-3p
- hsa-miR-181a-3p
- hsa-miR-4307
- hsa-miR-181b-5p
- hsa-miR-1264
- hsa-miR-410-3p
- hsa-miR-2052
- hsa-miR-221-3p
- hsa-miR-367-3p
- hsa-miR-335-3p
- hsa-miR-130a-3p
- hsa-miR-524-3p
- hsa-miR-944
- hsa-miR-30b-3p
- hsa-miR-767-3p
- hsa-miR-3167
- hsa-miR-154-3p
- hsa-miR-299-3p
